Gene list: PMC3220493__F6
Species: Homo sapiens
Database: Harmonizome dataset PFOCR Pathway Figure Associations 2023
Description: Schematic model in which FGF2 stimulation of osteoblast differentiation is partially through modulation of the Wnt/Beta-catenin pathway (Pathway Figure Optical Character Recognition, )
Study: PMC3220493
Link: https://pfocr.wikipathways.org/figures/PMC3220493__F6.html
Set type: pathway

Genes (7):
- RUNX2 (RUNX family transcription factor 2)
- LRP6 (LDL receptor related protein 6)
- FGF2 (fibroblast growth factor 2)
- LRP5 (LDL receptor related protein 5)
- GSK3B (glycogen synthase kinase 3 beta)
- WNT10B (Wnt family member 10B)
- ATF4 (activating transcription factor 4)
